# SJ000032149

Organism: Homo sapiens
Source: DGIdb

Targets (4):
- KDM4A (lysine demethylase 4A): DTC
- RAPGEF4 (Rap guanine nucleotide exchange factor 4): DTC
- BAZ2B (bromodomain adjacent to zinc finger domain 2B): DTC
- TARDBP (TAR DNA binding protein): DTC
